Set: PMC11647701-JHA2-5-1243-s012.xlsx-RUNX1-Unnamed_5_RUNX1
Species: Homo sapiens
Database: Harmonizome dataset Rummagene Transcription Factor Associations 2026
Study: PMC11647701
Set type: transcription factor
Association: gene-transcription factor associations from automated text-mining of biomedical literature
Measurement: association by text-mining

Genes (34):
FOXO1 RBPMS TMEM263 CD34 SRGN PALM2AKAP2 FCER1G ENO2 CTSL SERPINB10 UBASH3B FBP1 CD36 S100A8 CYBB HNMT CSTA CLC PROM1 OPTN GBP4 SERPINB9 MNDA CPVL FCN1
CD63 LSP1 LGALS3 CTSG LYZ S100A9 TMT1B IFI30 ERG
